# microtubule polymerization or depolymerization (GO:0031109)

Organism: Caenorhabditis elegans
Source: WormEnrichr library GO Biological Process 2018
Set type: genes annotated to a Gene Ontology biological process

Genes (11):
zyg-9, efa-6, ptl-1, klp-7, F47G4.4, spas-1, tppp-1, cls-2, mei-1, mei-2, F47G4.5
